# AUTOINFLAMMATORY SYNDROME

Organism: Homo sapiens
Source: Enrichr library ClinVar 2025
Set type: genes associated with a disease
Resource: https://www.ncbi.nlm.nih.gov/clinvar/

Genes (32):
- STING1 (stimulator of interferon response cGAMP interactor 1)
- PSMB8 (proteasome 20S subunit beta 8)
- MMAB (metabolism of cobalamin associated B)
- STX11 (syntaxin 11)
- PSTPIP1 (proline-serine-threonine phosphatase interacting protein 1)
- XIAP (X-linked inhibitor of apoptosis)
- IL36RN (interleukin 36 receptor antagonist)
- NLRP12 (NLR family pyrin domain containing 12)
- ELANE (elastase, neutrophil expressed)
- IL1RN (interleukin 1 receptor antagonist)
- TNFRSF1A (TNF receptor superfamily member 1A)
- RAB27A (RAB27A, member RAS oncogene family)
- LYST (lysosomal trafficking regulator)
- MVK (mevalonate kinase)
- BLOC1S6 (biogenesis of lysosomal organelles complex 1 subunit 6)
- LPIN2 (lipin 2)
- CARD14 (caspase recruitment domain family member 14)
- ITK (IL2 inducible T cell kinase)
- SH2D1A (SH2 domain containing 1A)
- SOCS1 (suppressor of cytokine signaling 1)
- NOD2 (nucleotide binding oligomerization domain containing 2)
- CD27 (CD27 molecule)
- TNFAIP3 (TNF alpha induced protein 3)
- NLRC4 (NLR family CARD domain containing 4)
- AP3B1 (adaptor related protein complex 3 subunit beta 1)
- NLRP3 (NLR family pyrin domain containing 3)
- ADA2 (adenosine deaminase 2)
- ZNF395 (zinc finger protein 395)
- UNC13D (unc-13 homolog D)
- SLC7A7 (solute carrier family 7 member 7)
- STXBP2 (syntaxin binding protein 2)
- MEFV (MEFV innate immunity regulator, pyrin)
